SEMA7A (Homo sapiens): relations recorded in MSigDB transcription factor motif sets

SEMA7A has its expression controlled by CEBPA; ESRRA; HNF1A; IL10; IRF1; LEF1; LMO2; MAX; MAZ; MYB; MYC; MYCN; PAX4; POU1F1; POU2F1; REPIN1; SF1; SP1; TCF12; TFAP4; TGIF1; TP53; VSX1; ZBTB14; ZEB1.